Organism: Homo sapiens
Source: GTRD 20.06 (part 1 of 2)
Method: at least one ChIP-seq meta-cluster of the factor in the promoter, -1000 to +100 bp from the transcription start site

Bound genes (5461):
5S_rRNA, A1BG, A1BG-AS1, AACS, AADAT, AANAT, ABCA17P, ABCA3, ABCB10, ABCC11, ABCC8, ABCG1, ABHD1, ABHD12, ABHD12B, ABHD3, ABHD4, ABHD5, ABLIM2, ABR, ABTB3, AC001226.1, AC002094.4, AC002347.1, AC003092.1,
AC004528.1, AC004528.2, AC004803.1, AC004825.2, AC004839.2, AC004882.2, AC005224.1, AC005229.4, AC005332.1, AC005391.1, AC005486.1, AC005597.1, AC005779.2, AC005920.4, AC006058.3, AC006157.1, AC006449.6, AC006987.1, AC007029.1, AC007283.1, AC007656.2, AC007834.1, AC008115.1, AC008115.3, AC008406.3,
AC008429.3, AC008608.2, AC008735.2, AC008799.2, AC009041.1, AC009061.1, AC009126.1, AC009154.1, AC009495.2, AC009570.1, AC010198.1, AC010223.1, AC010336.1, AC010336.3, AC010531.7, AC010654.1, AC010980.1, AC010997.2, AC010997.5, AC011445.2, AC011462.2, AC011498.1, AC011773.2, AC012065.1, AC012363.2,
AC013394.1, AC015726.2, AC015853.1, AC016257.1, AC016382.1, AC016773.1, AC016831.1, AC017083.1, AC017100.1, AC019103.1, AC019254.1, AC019254.2, AC021016.3, AC021087.4, AC021549.1, AC022113.1, AC022150.1, AC022182.1, AC022613.2, AC022778.1, AC023490.2, AC023790.2, AC024267.6, AC024559.1, AC024610.2,
AC024651.2, AC025165.4, AC026202.2, AC026202.3, AC026369.2, AC026523.1, AC026691.1, AC026740.1, AC026770.1, AC027031.2, AC027243.1, AC027449.1, AC040963.1, AC064836.3, AC067750.1, AC067960.1, AC068473.5, AC068580.1, AC068790.6, AC068987.2, AC073046.1, AC073050.1, AC073314.1, AC073343.2, AC073957.1,
AC078846.1, AC079171.1, AC079336.1, AC084018.2, AC084781.1, AC087289.2, AC087386.1, AC087623.2, AC090115.1, AC090164.2, AC091053.2, AC091212.1, AC091849.2, AC091951.2, AC091965.4, AC092068.2, AC092117.1, AC092119.3, AC092143.2, AC092168.1, AC092718.4, AC092720.1, AC092807.3, AC092953.2, AC093484.2,
AC093503.1, AC093677.2, AC097372.4, AC098614.1, AC099343.2, AC099542.1, AC099684.3, AC099811.5, AC100775.1, AC103724.3, AC103739.1, AC104123.1, AC105219.2, AC106745.1, AC108025.1, AC108136.1, AC108142.1, AC112236.2, AC113194.1, AC114341.1, AC114730.2, AC116003.3, AC116021.1, AC116036.2, AC116158.2,
AC116351.2, AC117394.2, AC118755.2, AC119424.1, AC119427.1, AC120024.1, AC120498.6, AC124861.1, AC126763.1, AC127496.3, AC127496.5, AC127496.6, AC128687.2, AC129915.3, AC132872.3, AC134043.2, AC134682.1, AC134772.1, AC135048.3, AC136777.1, AC137590.2, AC138207.4, AC138466.1, AC138466.3, AC139100.2,
AC148476.1, AC211476.2, AC233992.3, AC239803.1, AC242426.2, AC242426.3, AC254629.1, ACACA, ACAP3, ACAT2, ACBD4, ACE, ACER3, ACHE, ACIN1, ACMSD, ACO1, ACOT12, ACOXL, ACSF3, ACSL3, ACTB, ACTG1, ACTN3, ACTN4,
ACTR3B, ACVR1, ACVR1B, ADA, ADAM10, ADAM15, ADAM23, ADAM28, ADAM33, ADAMTS10, ADAMTS14, ADAMTS16, ADAMTS16-DT, ADAMTS18, ADAMTS19, ADAMTS2, ADAMTS3, ADAMTS7, ADAMTSL3, ADAMTSL5, ADAP1, ADAP2, ADAR, ADARB1, ADARB2,
ADCK2, ADCK5, ADCY1, ADCY4, ADCY5, ADCY7, ADCYAP1, ADCYAP1R1, ADD2, ADGRA1, ADGRA2, ADGRA3, ADGRA3P1, ADGRB1, ADGRB2, ADGRB3, ADGRD1, ADGRE3, ADGRG1, ADGRL1, ADGRL3, ADIPOR1, ADM2, ADNP-AS1, ADNP2,
ADO, ADORA2A, ADRB1, ADRM1, AF067845.4, AF067845.5, AF106564.1, AF213884.3, AFAP1L2, AFDN, AFF1, AFG3L2, AFMID, AGAP1, AGAP3, AGBL4, AGFG1, AGL, AGO2, AGO3, AGPAT3, AGPAT5, AGRN, AGTPBP1, AGTR1,
AGXT2, AHCYL1, AHRR, AIDAP2, AIFM3, AIRE, AJAP1, AK4, AK5, AK7, AKAP17A, AKAP19, AKAP5, AKAP7, AKAP8, AKIRIN1, AKT1, AKT3, AL008723.1, AL022157.1, AL022341.2, AL023653.1, AL023806.1, AL031593.1, AL031848.2,
AL049874.3, AL109976.1, AL118522.1, AL121906.1, AL133346.1, AL137009.1, AL138995.1, AL139022.2, AL139286.2, AL139288.1, AL157871.6, AL157904.1, AL158152.2, AL160313.1, AL161772.1, AL161785.3, AL162386.2, AL162412.1, AL162497.1, AL354950.2, AL355310.1, AL355483.1, AL355581.1, AL355803.1, AL356740.2,
AL356859.1, AL357054.3, AL357054.4, AL357936.1, AL358176.4, AL358473.1, AL359317.1, AL359397.1, AL359711.2, AL390866.1, AL390961.2, AL391095.2, AL392046.1, AL392083.1, AL450344.3, AL450992.1, AL451007.2, AL512598.1, AL512791.1, AL513320.1, AL513327.1, AL590490.1, AL590666.1, AL590666.3, AL590822.1,
AL591845.1, AL591848.3, AL591848.4, AL672277.1, AL683807.2, AL731571.1, AL732314.6, ALDH1A3, ALDH1A3-AS1, ALDH1L2, ALDH4A1, ALDH5A1, ALDH7A1, ALDOA, ALG1, ALG12, ALG13, ALG5, ALG9, ALOX12, ALOX15B, AMELY, AMER3, AMIGO1, AMIGO2,
AMMECR1, AMN, AMPD3, AMZ1, AMZ2, ANAPC2, ANGEL1, ANGPTL6, ANHX, ANK1, ANKDD1A, ANKEF1, ANKH, ANKLE2, ANKMY1, ANKRD10, ANKRD11, ANKRD13A, ANKRD13B, ANKRD13D, ANKRD16, ANKRD17, ANKRD17-DT, ANKRD18FP, ANKRD20A18P,
ANKRD27, ANKRD33, ANKRD40, ANKRD52, ANKRD6, ANKRD65, ANKRD9, ANKS1B, ANKS6, ANO1, ANO10, ANO2, ANO4, ANO7, ANO8, ANP32A, ANTKMT, ANTXR2, ANXA11, ANXA5, AOPEP, AP000640.1, AP000697.1, AP000721.2, AP000781.1,
AP000793.1, AP000894.3, AP000936.1, AP001007.2, AP001160.3, AP001178.1, AP001476.1, AP001476.2, AP002807.1, AP002856.1, AP003071.1, AP003900.1, AP004609.3, AP006287.2, AP006333.2, AP006547.1, AP1S3, AP2A2, AP3D1, AP3M2, AP5B1, AP5S1, APBA1, APBB1, APBB1IP,
APCDD1, APCDD1L-DT, APLN, APLP1, APLP2, APOB, APOBEC1, APOBEC3C, APOBEC3D, APOO, APPL1, APRT, APTR, AQP11, AQP4, AQP5, ARAP3, ARC, ARF1, ARFGAP1, ARFGAP3, ARFGEF1, ARFGEF1-DT, ARFGEF2, ARFGEF3,
ARFRP1, ARHGAP10, ARHGAP18, ARHGAP20, ARHGAP22, ARHGAP23, ARHGAP24, ARHGAP28, ARHGAP33, ARHGAP39, ARHGAP4, ARHGAP42, ARHGAP44, ARHGAP45, ARHGAP5, ARHGAP8, ARHGAP9, ARHGDIG, ARHGEF1, ARHGEF10, ARHGEF11, ARHGEF12, ARHGEF17, ARHGEF28, ARHGEF33,
ARHGEF37, ARHGEF4, ARHGEF40, ARHGEF7, ARHGEF9, ARID1A, ARID1B, ARID3A, ARID3C, ARID4B, ARIH1, ARK2C, ARL10, ARL16, ARL2BP, ARL5A, ARL8A, ARMC10, ARMC6, ARMC9, ARMCX1, ARMCX3, ARMCX6, ARMH1, ARMH3,
ARMH4, ARPIN-AP3S2, ARPP21, ARRB2, ARRDC3, ARRDC3-AS1, ARSD, ARSG, ARSH, ART1, ART5, ARV1, ARVCF, ASAP1, ASAP2, ASB13, ASB18, ASB2, ASF1A, ASIC1, ASIC2, ASPRV1, ASPSCR1, ASS1, ASS1P10,
ASXL1, ASXL3, ATAD2B, ATE1, ATF1, ATG16L2, ATG4B, ATG9B, ATIC, ATL1, ATL2, ATMINP1, ATN1, ATP10A, ATP11B, ATP12A, ATP13A1, ATP13A2, ATP13A4, ATP1B1, ATP1B3, ATP1B4, ATP2A1, ATP2A2, ATP2B1,
ATP4B, ATP5F1D, ATP5MJ, ATP5PBP1, ATP6AP1, ATP6AP1-DT, ATP6V0A2, ATP6V1A, ATP6V1B2, ATP7B, ATP8A1, ATP8A2, ATP8B1, ATP8B2, ATP9B, ATPAF1, ATPAF2, ATRN, ATRX, ATXN10, ATXN2, ATXN2-AS, ATXN7L1, ATXN7L2, AUH,
AUTS2, AVIL, AXIN2, AZIN1, B3GALNT1, B3GALNT2, B3GALT4, B3GALT6, B3GAT1, B3GAT1-DT, B3GLCT, B3GNT4, B4GALNT4, B4GALT5, B4GALT6, B4GALT7, BAALC, BABAM2, BACH2, BAG5, BAHD1, BAIAP2, BAIAP2-DT, BAIAP3, BANF1,
BANP, BARHL2, BARX1-DT, BATF3, BAX, BAZ2B, BBC3, BBIP1, BBOF1, BCAP29, BCAR1, BCAR3, BCAR4, BCAS4, BCL11A, BCL11B, BCL2, BCL2L11, BCL7A, BCL7B, BCL7C, BCL9, BCOR, BCR, BCRP8,
BDH1, BDKRB2, BEGAIN, BEND3, BEND4, BEND6, BICC1, BICRA, BID, BIN1, BLM, BLMH, BLOC1S3, BLTP2, BLTP3A, BMAL1, BMAL2, BMI1, BMP1, BMP2, BMP2K, BMP2K-DT, BMP4, BMP7, BMP8B,
BMPR1A, BMPR2, BNIP3, BOC, BOD1, BOP1, BPHL, BPNT2, BPTF, BPTFP1, BRCC3, BRD1, BRD3, BRD4, BRD7P2, BRD9, BRF1, BRI3BP, BRPF3, BRSK1, BRSK2, BRWD1, BSG, BSN, BSN-DT,
BTBD1, BTBD3, BTBD6, BTBD7, BTBD9, BTG4, BTK, BTNL12P, BTNL9, BX546450.2, C11orf68, C12orf75, C13orf46, C14orf180, C14orf93, C17orf114, C17orf58, C19orf47, C1orf122, C1orf159, C1orf198, C1orf21, C1orf21-DT, C1orf50, C1orf53,
C1QL1, C1QL3, C1QTNF12, C1QTNF8, C2, C21orf91, C22orf31, C2CD2, C2orf72, C2orf92, C3orf70, C3orf80, C4orf36, C7orf25, C8G, C8orf34, C8orf82, C8orf90, CAB39, CAB39L, CABLES1, CABP7, CABP7-DT, CACNA1H, CACNA2D1,
CACNA2D2, CACNA2D3, CACNA2D4, CACNB2, CACNG4, CACNG6, CALHM6, CALM1, CALM3, CAMK2B, CAMK2D, CAMK2N1, CAMK4, CAMKK1, CAMKK2, CAMSAP1, CAMSAP2, CAMSAP3, CAMTA1, CANT1, CAP1, CAPN10, CAPN10-DT, CAPN12, CAPN15,
CAPN3, CAPN5, CAPN7, CAPRIN1, CAPRIN2, CARD10, CARD11, CARD19, CARM1, CARMIL2, CARMIL3, CARNS1, CARS1, CARS2, CASD1, CASK, CASKIN2, CASP3, CASQ1, CAST, CASTOR3P, CASZ1, CATSPER2, CATSPER2P1, CATSPERE,
CATSPERQ, CAV1, CAV2, CAV2-DT, CAV3, CBARP, CBFA2T2, CBFA2T3, CBFB, CBLL2, CBLN1, CBLN2, CBLN3, CBR3-AS1, CBX2, CBX3, CBX3P2, CBX6, CCDC110, CCDC12, CCDC122, CCDC127, CCDC136, CCDC149, CCDC170,
CCDC171, CCDC178, CCDC183, CCDC194, CCDC22, CCDC40, CCDC57, CCDC68, CCDC71, CCDC85C, CCDC88C, CCDC88C-DT, CCDC92, CCDC92B, CCM2L, CCN1, CCND1, CCND3, CCNE1, CCNF, CCNG2, CCNJ, CCNJL, CCNK, CCNO,
CCNO-DT, CCNY, CCSAP, CCSER2, CCT6P3, CD109, CD163L1, CD164, CD207, CD276, CD302, CD47, CD6, CD9, CD99, CD99P1, CDAN1, CDC14B, CDC16, CDC20B, CDC25B, CDC34, CDC42, CDC42BPA, CDC42BPB,
CDC42BPG, CDC42SE2, CDCA7, CDH2, CDH24, CDH4, CDHR2, CDHR3, CDHR5, CDK2AP1, CDK5RAP1, CDK6, CDK9, CDKL1, CDKL5, CDKN1C, CDR2, CDR2-DT, CDS2, CDT1, CDV3, CDYL, CDYL-AS1, CEBPA, CEBPA-DT,
CEBPB, CEBPG, CELF1, CELF4, CELF5, CELSR1, CELSR2, CENPI, CENPV, CEP131, CEP19, CERK, CEROX1, CERS2, CERS3, CERS4, CERS6, CES1, CFAP46, CFAP52, CFAP74, CFAP97, CFAP99, CFL1, CFL2,
CFTR-AS1, CGNL1, CGREF1, CHAF1B, CHAMP1, CHCHD7, CHD5, CHD7, CHD9, CHFR, CHGA, CHIC2, CHL1, CHL1-AS1, CHMP4B, CHMP6, CHMP7, CHN1, CHN2, CHODL, CHPT1, CHRAC1, CHRM3, CHRM3-AS1, CHRNA3,
CHST10, CHST11, CHST12, CHST13, CHST14, CHST15, CHTF18, CHTF8, CIB2, CIBAR1, CIBAR1-DT, CIDEB, CIITA, CIRBP, CISD2, CISD3, CIZ1, CKB, CLBA1, CLCN1, CLCN7, CLDN2, CLDN23, CLEC20A, CLEC2L,
CLEC4D, CLIP1, CLIP2, CLIP4, CLMN, CLPTM1L, CLSTN2, CLTB, CLU, CMC1, CMIP, CMPK2, CNN2, CNNM4, CNOT12, CNOT2, CNOT6, CNPPD1, CNR1, CNTFR, CNTN4, CNTNAP2, CNTNAP2-AS1, CNTNAP3B, COA8,
COBL, COBLL1, COG6, COL11A2, COL18A1, COL19A1, COL20A1, COL4A1, COL5A1, COL6A4P1, COL8A2, COL9A2, COL9A3, COLEC12, COLGALT1, COMMD3, COMMD3-BMI1, COMMD7, COP1, COPRS, COPS6, COPZ2, COQ10A, COQ2, COQ8A,
COQ8B, CORO1A, CORO1C, CORO2A, CORO2B, CORO7, CORO7-PAM16, COSMOC, COTL1, COX10, COXFA4, CPAMD8, CPD, CPEB2, CPLANE1, CPLX1, CPM, CPNE2, CPNE5, CPNE7, CPNE9, CPSF1, CPSF7, CPT1A, CPXM2,
CR559946.1, CRACD, CRACDL, CRACR2A, CRACR2B, CRAMP1, CREB3, CREBRF, CRELD2, CREM, CRHBP, CRIM1, CRIM1-DT, CRIP2, CRLF3, CRLS1, CRPPA, CRTAP, CRTC1, CRTC3, CRYBG1, CRYBG3, CRYZ, CRYZL1, CSF1,
CSF2RA, CSGALNACT1, CSGALNACT2, CSGALNACT2-DT, CSK, CSMD1, CSN1S2AP, CSNK1G2, CSNK2A2, CSPG4P13, CSPG5, CSRNP1, CSTPP1, CT62, CT66, CT75, CTBP2, CTCF, CTDP1, CTDP1-DT, CTDSP1, CTHRC1, CTNNB1, CTNND2, CTPS1,
CTPS2, CTSD, CTSF, CTSH, CTSO, CTSZ, CTTNBP2, CUL1, CUL4A, CWH43, CX3CR1, CXCL16, CXXC5, CYB561, CYB5D2, CYBA, CYBB, CYFIP1, CYFIP2, CYGB, CYKILR, CYLD, CYMP-AS1, CYP1B1, CYP26B1,
CYP27C1, CYP46A1, CYRIA, CYRIB, CYTH1, D2HGDH, DAAM2, DAB2IP, DACT1, DAG1, DAGLA, DANCR, DAP, DAP-DT, DAPK1, DAPK2, DAPK3, DBF4, DBN1, DCAF8L1, DCBLD2, DCDC2C, DCK, DCLK1, DCLK2,
DCLK3, DCUN1D2, DCUN1D4, DCX, DCXR, DCXR-DT, DDAH1, DDHD1, DDHD1-DT, DDHD2, DDI2, DDR1, DDX11L17, DDX55, DDX6, DEDD, DEF8, DEFB135, DEK, DENND1A, DENND1B, DENND1C, DENND2A, DENND2B, DENND2D,
DENND3, DENND3-AS1, DENND5A, DENND5B, DENND5B-AS1, DENND6A, DENND6A-DT, DENND6B, DERA, DESI2, DEUP1, DGAT1, DGAT2L7P, DGCR8, DGKD, DGKE, DGKQ, DGKZ, DGLUCY, DHH-AS1, DHRS11, DHRS12, DHRS13, DHX30, DIDO1,
DIO3, DIO3OS, DIP2A, DIP2C, DIPK1B, DIPK1C, DIRAS1, DIRAS2, DIS3L, DIS3L-AS1, DIS3L2, DKC1, DKFZP434A062, DLG1, DLG1-AS1, DLG3, DLGAP1, DLGAP2, DLGAP4, DLK1, DLL1, DLX3, DLX4, DLX6, DMD,
DMGDH, DMKN, DMRT3, DMWD, DNAAF1, DNAAF5, DNAH10, DNAH17, DNAJA2, DNAJA2-DT, DNAJB11, DNAJB14, DNAJB2, DNAJB6, DNAJC11, DNAJC21, DNAJC25, DNAJC25-GNG10, DNAJC5, DNAJC6, DNAL4, DNASE1, DNASE1L1, DNLZ, DNM1,
DNM2, DNMBP, DNMT3A, DNMT3B, DNPEP, DNPEP-AS1, DOC2B, DOCK10, DOCK3, DOCK5, DOCK7, DOCK7-DT, DOCK8, DOK4, DOK7, DONSON, DOT1L, DOT1L-AS1, DPH1, DPH3P2, DPH6, DPH6-DT, DPH7, DPP10, DPP10-AS1,
DPP4, DPP6, DPP7, DPP9, DPY19L3, DPY19L3-DT, DPYS, DPYSL2, DPYSL4, DRAM1, DRAP1, DRC4, DRC8, DRD1, DRD4, DSC2, DSCAML1, DSG2, DSP, DSP-AS1, DST, DTD1, DTNA, DTNB, DTNBP1,
DUOX1, DUS1L, DUSP10, DUSP14, DUSP15, DUSP16, DUSP2, DUSP22, DUSP28, DUSP4, DUSP7, DUSP9, DVL1, DVL3, DYNC1I1, DYNC1LI2, DYNC1LI2-DT, DYNLL1, DYNLT2, E2F5, EBF4, EBPL, ECD, ECE1, ECEL1,
ECI1, ECPAS, ECRG4, EDC4, EDDM13, EDEM1, EDF1, EEF1D, EEFSEC, EEIG1, EEIG2, EEPD1, EFHC1, EFHD2, EFNA5, EFNB2, EFR3B, EGFL6, EGFL7, EGFR, EGLN1, EGLN2, EGR1, EHF, EHMT1,
EHMT2, EI24, EIF1AD, EIF2AK1, EIF2AK3-DT, EIF3B, EIF3J-DT, EIF4E3, EIF4EBP2, EIF4ENIF1, EIF4G1, EIF4H, ELAC1, ELANE, ELAPOR2, ELAVL1, ELAVL2, ELF2, ELF4, ELFN1-AS1, ELFN2, ELMO1, ELMOD1, ELOA, ELOA-AS1,
ELOB, ELOBP2, ELOVL1, ELOVL2, ELOVL2-AS1, EMID1, EMILIN2, EML1, EML5, ENAM, ENDOD1, ENGASE, ENHO, ENO1, ENO3, ENOPH1, ENOSF1, ENPP1, ENSG00000063587, ENSG00000093100, ENSG00000112541, ENSG00000114374, ENSG00000118976, ENSG00000124224, ENSG00000124593,
ENSG00000125899, ENSG00000130703, ENSG00000141858, ENSG00000149557, ENSG00000155070, ENSG00000158169, ENSG00000163602, ENSG00000164053, ENSG00000164616, ENSG00000169084, ENSG00000176654, ENSG00000176700, ENSG00000177822, ENSG00000178882, ENSG00000179101, ENSG00000179277, ENSG00000179967, ENSG00000181101, ENSG00000181741, ENSG00000182347, ENSG00000185221, ENSG00000185960, ENSG00000186184, ENSG00000186493, ENSG00000196433,
ENSG00000197536, ENSG00000197912, ENSG00000197943, ENSG00000198948, ENSG00000203706, ENSG00000203709, ENSG00000204060, ENSG00000204685, ENSG00000204791, ENSG00000204894, ENSG00000212743, ENSG00000213082, ENSG00000213438, ENSG00000213522, ENSG00000213644, ENSG00000213697, ENSG00000213770, ENSG00000213888, ENSG00000214077, ENSG00000214322, ENSG00000214820, ENSG00000214867, ENSG00000215440, ENSG00000215878, ENSG00000216676,
ENSG00000217686, ENSG00000218173, ENSG00000220725, ENSG00000221711, ENSG00000221930, ENSG00000223401, ENSG00000223487, ENSG00000223935, ENSG00000224054, ENSG00000224128, ENSG00000224318, ENSG00000224334, ENSG00000224418, ENSG00000224540, ENSG00000224666, ENSG00000224677, ENSG00000224732, ENSG00000224806, ENSG00000224869, ENSG00000224888, ENSG00000225008, ENSG00000225138, ENSG00000225169, ENSG00000225386, ENSG00000225398,
ENSG00000225422, ENSG00000225511, ENSG00000225661, ENSG00000225806, ENSG00000225850, ENSG00000225870, ENSG00000225871, ENSG00000225905, ENSG00000226025, ENSG00000226149, ENSG00000226268, ENSG00000226324, ENSG00000226330, ENSG00000226386, ENSG00000226419, ENSG00000226445, ENSG00000226641, ENSG00000226819, ENSG00000226827, ENSG00000226864, ENSG00000227036, ENSG00000227183, ENSG00000227398, ENSG00000227713, ENSG00000227953,
ENSG00000227992, ENSG00000228089, ENSG00000228161, ENSG00000228265, ENSG00000228283, ENSG00000228613, ENSG00000228616, ENSG00000228624, ENSG00000228791, ENSG00000228801, ENSG00000228847, ENSG00000228952, ENSG00000228956, ENSG00000228986, ENSG00000229046, ENSG00000229081, ENSG00000229106, ENSG00000229107, ENSG00000229241, ENSG00000229539, ENSG00000229582, ENSG00000229715, ENSG00000229723, ENSG00000229766, ENSG00000229931,
ENSG00000229947, ENSG00000229961, ENSG00000230021, ENSG00000230022, ENSG00000230084, ENSG00000230124, ENSG00000230216, ENSG00000230444, ENSG00000230535, ENSG00000230555, ENSG00000230626, ENSG00000230641, ENSG00000230777, ENSG00000230910, ENSG00000230997, ENSG00000231031, ENSG00000231138, ENSG00000231184, ENSG00000231441, ENSG00000231728, ENSG00000231827, ENSG00000231856, ENSG00000231920, ENSG00000232022, ENSG00000232044,
ENSG00000232063, ENSG00000232065, ENSG00000232155, ENSG00000232187, ENSG00000232320, ENSG00000232370, ENSG00000232460, ENSG00000232504, ENSG00000232542, ENSG00000232600, ENSG00000232725, ENSG00000232736, ENSG00000232807, ENSG00000232835, ENSG00000232857, ENSG00000232874, ENSG00000232979, ENSG00000233225, ENSG00000233246, ENSG00000233299, ENSG00000233928, ENSG00000234062, ENSG00000234142, ENSG00000234332, ENSG00000234336,
ENSG00000234509, ENSG00000234688, ENSG00000234713, ENSG00000235072, ENSG00000235105, ENSG00000235151, ENSG00000235186, ENSG00000235240, ENSG00000235338, ENSG00000235822, ENSG00000235991, ENSG00000236017, ENSG00000236021, ENSG00000236094, ENSG00000236107, ENSG00000236153, ENSG00000236200, ENSG00000236262, ENSG00000236285, ENSG00000236527, ENSG00000236617, ENSG00000236658, ENSG00000237249, ENSG00000237402, ENSG00000237436,
ENSG00000237584, ENSG00000237659, ENSG00000237753, ENSG00000237854, ENSG00000238058, ENSG00000238151, ENSG00000238224, ENSG00000238290, ENSG00000239332, ENSG00000239392, ENSG00000239523, ENSG00000239881, ENSG00000239911, ENSG00000239985, ENSG00000240063, ENSG00000240429, ENSG00000240562, ENSG00000240875, ENSG00000241439, ENSG00000241532, ENSG00000241627, ENSG00000242411, ENSG00000243479, ENSG00000243501, ENSG00000243643,
ENSG00000243766, ENSG00000244036, ENSG00000244538, ENSG00000245322, ENSG00000246627, ENSG00000247317, ENSG00000248092, ENSG00000248127, ENSG00000248334, ENSG00000248587, ENSG00000248717, ENSG00000248884, ENSG00000249084, ENSG00000249129, ENSG00000249421, ENSG00000249599, ENSG00000249650, ENSG00000249679, ENSG00000249740, ENSG00000249741, ENSG00000249743, ENSG00000249808, ENSG00000249898, ENSG00000249936, ENSG00000250039,
ENSG00000250140, ENSG00000250238, ENSG00000250417, ENSG00000250448, ENSG00000250482, ENSG00000250536, ENSG00000250622, ENSG00000250644, ENSG00000250666, ENSG00000251396, ENSG00000251431, ENSG00000251508, ENSG00000251535, ENSG00000253320, ENSG00000253390, ENSG00000253395, ENSG00000253477, ENSG00000253483, ENSG00000253535, ENSG00000253553, ENSG00000253582, ENSG00000253618, ENSG00000253913, ENSG00000254134, ENSG00000254223,
ENSG00000254584, ENSG00000254610, ENSG00000254779, ENSG00000254812, ENSG00000254854, ENSG00000255136, ENSG00000255139, ENSG00000255144, ENSG00000255182, ENSG00000255293, ENSG00000255568, ENSG00000255838, ENSG00000255872, ENSG00000255992, ENSG00000256210, ENSG00000256248, ENSG00000256500, ENSG00000256591, ENSG00000256632, ENSG00000256879, ENSG00000256925, ENSG00000257052, ENSG00000257327, ENSG00000257622, ENSG00000258017,
ENSG00000258048, ENSG00000258186, ENSG00000258538, ENSG00000258569, ENSG00000258611, ENSG00000258655, ENSG00000258658, ENSG00000258691, ENSG00000258851, ENSG00000258982, ENSG00000259098, ENSG00000259115, ENSG00000259144, ENSG00000259162, ENSG00000259251, ENSG00000259280, ENSG00000259315, ENSG00000259347, ENSG00000259370, ENSG00000259424, ENSG00000259464, ENSG00000259577, ENSG00000259585, ENSG00000259650, ENSG00000259685,
ENSG00000259702, ENSG00000259753, ENSG00000259843, ENSG00000259863, ENSG00000259929, ENSG00000260018, ENSG00000260093, ENSG00000260148, ENSG00000260165, ENSG00000260281, ENSG00000260285, ENSG00000260403, ENSG00000260411, ENSG00000260475, ENSG00000260493, ENSG00000260519, ENSG00000260641, ENSG00000260742, ENSG00000260874, ENSG00000260944, ENSG00000261202, ENSG00000261420, ENSG00000261423, ENSG00000261461, ENSG00000261575,
ENSG00000261730, ENSG00000261793, ENSG00000261863, ENSG00000263017, ENSG00000263146, ENSG00000263154, ENSG00000263212, ENSG00000263219, ENSG00000263312, ENSG00000263627, ENSG00000263958, ENSG00000264527, ENSG00000264538, ENSG00000265028, ENSG00000265179, ENSG00000265626, ENSG00000266202, ENSG00000266441, ENSG00000266929, ENSG00000267282, ENSG00000267475, ENSG00000267533, ENSG00000267642, ENSG00000267699, ENSG00000267716,
ENSG00000267751, ENSG00000267779, ENSG00000267858, ENSG00000267905, ENSG00000267938, ENSG00000268173, ENSG00000268434, ENSG00000268643, ENSG00000269038, ENSG00000269139, ENSG00000269303, ENSG00000269388, ENSG00000269458, ENSG00000269469, ENSG00000269737, ENSG00000269961, ENSG00000270160, ENSG00000270257, ENSG00000270299, ENSG00000270549, ENSG00000270604, ENSG00000270607, ENSG00000270745, ENSG00000270804, ENSG00000270889,
ENSG00000270993, ENSG00000271022, ENSG00000271119, ENSG00000271200, ENSG00000271335, ENSG00000271538, ENSG00000271576, ENSG00000271707, ENSG00000271727, ENSG00000271857, ENSG00000271949, ENSG00000272057, ENSG00000272078, ENSG00000272086, ENSG00000272139, ENSG00000272192, ENSG00000272297, ENSG00000272410, ENSG00000272677, ENSG00000272710, ENSG00000272853, ENSG00000272888, ENSG00000272894, ENSG00000272911, ENSG00000272931,
ENSG00000272933, ENSG00000273154, ENSG00000273179, ENSG00000273249, ENSG00000273270, ENSG00000273812, ENSG00000274167, ENSG00000274269, ENSG00000274760, ENSG00000274934, ENSG00000275210, ENSG00000275437, ENSG00000275646, ENSG00000276087, ENSG00000276141, ENSG00000276609, ENSG00000276828, ENSG00000276892, ENSG00000277142, ENSG00000277438, ENSG00000277524, ENSG00000277830, ENSG00000277867, ENSG00000278382, ENSG00000278922,
ENSG00000278934, ENSG00000278982, ENSG00000278998, ENSG00000279009, ENSG00000279063, ENSG00000279073, ENSG00000279095, ENSG00000279166, ENSG00000279223, ENSG00000279289, ENSG00000279306, ENSG00000279369, ENSG00000279397, ENSG00000279409, ENSG00000279473, ENSG00000279480, ENSG00000279491, ENSG00000279539, ENSG00000279569, ENSG00000279644, ENSG00000279692, ENSG00000279703, ENSG00000279730, ENSG00000279781, ENSG00000279785,
ENSG00000279799, ENSG00000279838, ENSG00000279852, ENSG00000279877, ENSG00000279901, ENSG00000279905, ENSG00000279906, ENSG00000280027, ENSG00000280035, ENSG00000280087, ENSG00000280143, ENSG00000280186, ENSG00000280208, ENSG00000280262, ENSG00000280287, ENSG00000280303, ENSG00000280414, ENSG00000280417, ENSG00000280426, ENSG00000280530, ENSG00000280717, ENSG00000280852, ENSG00000281769, ENSG00000282527, ENSG00000282827,
ENSG00000282968, ENSG00000282980, ENSG00000283097, ENSG00000283143, ENSG00000283430, ENSG00000283494, ENSG00000283529, ENSG00000283580, ENSG00000283590, ENSG00000283619, ENSG00000283635, ENTPD1-AS1, ENTPD2, ENTPD4, ENTPD5, ENTPD8, ENTREP2, EP400, EP400P1, EPAS1, EPB41L1, EPB41L2, EPB41L3, EPC1, EPC1-AS1,
EPCAM, EPCIP-AS1, EPHA1, EPHA10, EPHA6, EPHA8, EPHB6, EPHX1, EPHX4, EPIST, EPM2A, EPM2A-DT, EPN1, EPPK1, EPS15L1, EPS8L2, ERBB4, ERBIN, ERC1, ERC2, ERCC2, ERF, ERFE, ERGIC1, ERI3,
ERICH1, ERICH3, ERMARD, ERO1A, ERRFI1, ERVK3-1, ESPN, ESPNL, ESRRG, ESYT2, ETNK2, ETS1, ETS2, ETV3, ETV5, EVA1B, EVI5L, EXD3, EXO1, EXOC3L4, EXT1, EXT2, EXTL3, EXTL3-AS1, EYA2,
EZH2, EZR, F9, FA2H, FAAH, FAAP20, FABP5P13, FABP5P3, FADS1, FADS3, FAHD1, FAM107B, FAM110C, FAM114A1, FAM117B, FAM120B, FAM131B, FAM131B-AS2, FAM131C, FAM135A-AS1, FAM135B, FAM149A, FAM149B1, FAM169A, FAM171A2,
FAM174B, FAM174C, FAM181B, FAM184A, FAM193A, FAM199X, FAM204A, FAM20C, FAM217A, FAM217B, FAM220A, FAM222A, FAM228B, FAM234A, FAM241B, FAM3A, FAM47E, FAM53A, FAM53B, FAM78A, FAM78B, FAM81A, FAM87A, FAM89A, FAM89B,
FAM9B, FANK1, FARP1, FARP2, FASN, FASTK, FAT1, FAT2, FATE1, FAXC, FBH1, FBLN1, FBLN2, FBLN7, FBN1, FBN2, FBN3, FBRS, FBXL13, FBXL14, FBXL17, FBXL18, FBXL19, FBXL2, FBXL5,
FBXL6, FBXL8, FBXO11, FBXO27, FBXO31, FBXO33, FBXO34, FBXO34-AS1, FBXO41, FBXO42, FBXW11, FBXW4, FBXW5, FCHSD2, FECH, FERMT1, FETUB, FFAR2, FGD4, FGD5-AS1, FGF13, FGF17, FGF18, FGF20, FGF8,
FGF9, FGFR1, FGFR2, FHDC1, FHIP2B, FHIT, FHL1, FHL2, FHL3, FHOD3, FIBCD1, FKBP10, FKBP4, FKBP8, FKBP9, FLII, FLJ13224, FLJ38576, FLNA, FLOT2, FLT3, FLT4, FLYWCH1, FLYWCH1-AS1, FMN2,
FMNL3, FMR1, FN1, FN3K, FNDC3A, FNDC3B, FNDC4, FNIP2, FNTB, FOCAD-AS1, FOSL2, FOXA1, FOXA2, FOXC1, FOXC2, FOXD1, FOXD3, FOXD3-AS1, FOXD4, FOXF1, FOXJ2, FOXK1, FOXK2, FOXN3, FOXN4,
FOXO1, FOXO3, FOXP1, FOXP4, FOXP4-AS1, FOXRED2, FP325332.1, FRAT1, FRG1, FRG1-DT, FRG1FP, FRG1HP, FRMD3, FRMD8, FRS3, FSD1, FSTL3, FTCD, FTCDNL1, FTH1, FUBP3, FUNDC2, FXN, FXR2, FYN,
FYTTD1, FZD10-AS1, FZD3, FZD4, FZD4-DT, FZD5, FZD6, FZD8, FZR1, G3BP1, G6PD, GAA, GABRA3, GABRB3, GABRD, GABRE, GAD2, GADD45A, GAK, GALC, GALNS, GALNT1, GALNT10, GALNT11, GALNT12,
GALNT17, GALNT7-DT, GALNT9, GALP, GALR1, GALT, GAN, GAP43, GAPVD1, GAREM1, GARIN6, GAS1, GAS2, GAS2L1, GAS6, GATA5, GATAD2A, GATD1, GATD1-DT, GBX2, GCA, GCC2-AS1, GCG, GCLC, GCLM,
GCN1, GCSH, GCSHP5, GDF10, GDF11, GDI1, GDNF, GDPD5, GEMIN6, GET4, GFER, GFI1B, GFOD3P, GFPT1, GFPT2, GFRA2, GGA2, GGACT, GGPS1, GHRL, GIGYF1, GIPC1, GIPC3, GJA3, GJB6,
GK, GKAP1, GLB1, GLB1L2, GLB1L3, GLI2, GLI3, GLI4, GLIS3, GLRB, GLRX5, GLS, GLT8D1, GLTP, GLUD1, GLYR1, GMDS-DT, GMFG, GMNC, GMPR, GNA11, GNA13, GNAI1, GNAI2, GNAL,
GNAO1, GNAO1-DT, GNAQ, GNAS, GNAZ, GNB1, GNB1-DT, GNB2, GNG12, GNG7, GNPTAB, GNPTG, GOLGA3, GOLGA8B, GOLM1, GORASP1, GPAA1, GPAT4, GPBP1L1, GPC1, GPC1-AS1, GPC5, GPCPD1, GPD1L, GPER1,
GPLD1, GPR12, GPR137B, GPR137C, GPR143, GPR146, GPR156, GPR157, GPR161, GPR162, GPR176, GPR176-DT, GPR199P, GPR27, GPR3, GPR37, GPR50-AS1, GPR75, GPR75-ASB3, GPRC5B, GPRIN1, GPSM1, GPSM2, GPT2, GPX4,
GRAMD1A, GRAMD1B, GRAMD1C, GRAMD4, GRB14, GREB1L, GREB1L-DT, GREM1, GREM2, GRHL1, GRIA3, GRID1, GRIK4, GRIN1, GRIN2C, GRIN3B, GRINA, GRK3, GRK3-AS1, GRK5, GRK6, GRM6, GRN, GRTP1, GSAP,
GSC2, GSDMD, GSE1, GSG1L, GSK3A, GSKIP, GSN, GSR, GSTK1, GSX2, GTF2IRD2B, GTF3A, GTPBP1, GTPBP3, GTPBP6, GTSF1L, GUCD1, GUK1, GUSBP5, GVQW3, GXYLT1, GYG2, GZF1, H1-0, H2AL3,
H2AZ2, H2AZ2-DT, H2BW2, H6PD, HAAO, HABP4, HACD2, HACD3, HAGH, HAGLR, HAND2, HAND2-AS1, HAPSTR2, HAS3, HAUS7, HAUS8, HBB, HCFC1, HCG18, HCN1, HDAC11, HDAC11-AS1, HDAC2, HDAC4, HDAC4-AS1

Factor: DMC1 (DNA meiotic recombinase 1)
